Organism: Homo sapiens
Source: Harmonizome dataset Pathway Commons Protein-Protein Interactions
Set type: interacting protein
Association: protein-protein associations from low-throughput or high-throughput protein-protein interaction data
Measurement: association by data aggregation

Genes (1):
- XRCC6 (X-ray repair cross complementing 6)

Gene list: GAL3ST4
galactose-3-O-sulfotransferase 4. This gene encodes a member of the galactose-3-O-sulfotransferase protein family. The product of this gene catalyzes sulfonation by transferring a sulfate to the C-3' position of galactose residues in O-linked glycoproteins. This enzyme is highly specific for core 1 structures, with asialofetuin, Gal-beta-1,3-GalNAc and Gal-beta-1,3 (GlcNAc-beta-1,6)GalNAc being good substrates. [provided by RefSeq, Jul 2008] (NCBI Entrez Gene Database, 79690)
Link: http://www.ncbi.nlm.nih.gov/gene/79690
